GO term: spinal cord motor neuron cell fate specification
Species: Xenopus laevis
Database: Gene Ontology annotations
Description: The process in which a cell becomes capable of differentiating autonomously into a motor neuron in an environment that is neutral with respect to the developmental pathway.
Identifier: GO:0021520
Parent terms: is a neuron fate specification; part of spinal cord motor neuron differentiation
Aspect: biological process
Evidence codes: IEA electronic annotation

Genes annotated directly: acts upstream of or within, IEA (6):
ventx2.S, mnx1.L, ventx2.2.S, ventx2.2.L, mnx1.S, ventx2.L
